Organism: Candida tropicalis MYA-3404
Source: Gene Ontology annotations
Aspect: biological process
Evidence codes: IEA electronic annotation

Genes annotated directly (3):
- CTRG_05345 (uncharacterized protein): acts upstream of or within, IEA
- CTRG_05347 (uncharacterized protein): acts upstream of or within, IEA
- GIT1 (Git1p): acts upstream of or within, IEA

GO term: glycerophosphodiester transmembrane transport
The process in which a glycerophosphodiester is transported across a membrane. Glycerophosphodiesters are small molecules composed of glycerol-3-phosphate and an alcohol, for example, glycerophosphoinositol.
Identifier: GO:0001407
Parent terms: is a organophosphate ester transport; is a transmembrane transport
